Disease: Vipoma
Species: Homo sapiens
Database: DisGeNET, all sources
UMLS: C0011993
Class: Neoplastic Process

Score 0.3 or more (3):
SST, IFNA1, MEN1

Score below 0.1, mostly text-mined (3):
- VIP (vasoactive intestinal peptide)
- MSH2 (mutS homolog 2)
- SMUG1 (single-strand-selective monofunctional uracil-DNA glycosylase 1)
